# iron ion transmembrane transporter activity

Organism: Canis lupus familiaris
Source: Gene Ontology annotations
Aspect: molecular function
Evidence codes: IBA biological aspect of ancestor; IEA electronic annotation; ISS sequence or structural similarity

Enables the transfer of iron (Fe) ions from one side of a membrane to the other.

Genes annotated directly (2):
- SLC11A1 (solute carrier family 11 member 1): enables, IBA; IEA; ISS
- SLC40A1 (solute carrier family 40 member 1): enables, IEA; IBA

Genes annotated directly: enables, IEA (6):
- A0A8I3PXB4
- MCOLN1 (mucolipin TRP cation channel 1)
- MCOLN2 (mucolipin TRP cation channel 2)
- SLC11A2 (solute carrier family 11 member 2)
- SLC25A28 (solute carrier family 25 member 28)
- SLC25A37 (solute carrier family 25 member 37)

Identifier: GO:0005381
Synonyms: iron cation channel activity; iron channel activity; iron transporter activity; transmembrane iron ion permease activity; transmembrane iron permease activity
Parent terms: is a transition metal ion transmembrane transporter activity
Child terms with annotated genes: ferrous iron transmembrane transporter activity (4)
